Organism: Homo sapiens
Source: Enrichr library Enrichr Users Contributed Lists 2020
Set type: gene lists contributed by users
Resource: https://maayanlab.cloud/Enrichr

Genes (42):
ADAMTS3 ADCY5 BMPR2 CASZ1 CDV3 CYP3A5 DMBT1 ECM1 EPPK1 FRAS1 GUCA1A GUCA1ANB-GUCA1A HERPUD2 HJURP HP1BP3 JMJD1C MROH2A MUC4 MUC5B MYO18B OTOP1 PADI3 PDZK1 PDZK1P1 PMCH
PMCHL1 PMCHL2 ROR2 RRS1 SEMA3A SFI1 SIRPB1 SIRPG SLC15A2 SP140 SP140L THAP1 TMCC1 UGT1A1 ZNF180 ZNF268 ZNF484

Gene list: Common mutations
